abnormal cingulate gyrus morphology
Mus musculus, Mouse Genome Informatics, Mammalian Phenotype annotations of single-gene genotypes

any structural anomaly of the ridge in the cerebral cortex located dorsal to the corpus callosum that controls autonomic functions regulating heart rate and blood pressure as well as cognitive and attentional processing

Identifier: MP:0004167
Synonyms: abnormal callosal gyrus morphology; abnormal falciform lobe
Parent terms: is a abnormal cerebral cortex morphology; is a abnormal cingulate cortex morphology
Child terms with annotated genes: abnormal retrosplenial region morphology (7)

Genes whose perturbation gives this phenotype (5):
- Gclm (glutamate-cysteine ligase, modifier subunit): Gclm<tm1Tdal>/Gclm<tm1Tdal> PMID:23671099
- Map1b (microtubule-associated protein 1B): Map1b<tm1Prop>/Map1b<tm1Prop> PMID:11121433
- Npas3 (neuronal PAS domain protein 3): Npas3<tm1Ewb>/Npas3<tm1Ewb> PMID:16190882
- Nr2f1 (nuclear receptor subfamily 2, group F, member 1): Nr2f1<tm1Mist>/Nr2f1<tm1Mist> PMID:17021036
- Pcdha: Pcdha<tm3Tyag>/Pcdha<tm3Tyag> PMID:19625505

Further genes annotated to more specific terms (6):
Chd7, Grn, Magee2, Nfix, Pdzd8, Wasf1
